Compound: DIGITOXIN
Species: Homo sapiens
Database: Probes & Drugs

Targets (16):
- ABCB11 (ATP binding cassette subfamily B member 11): cellular pActivity 4.51
- ATP1A1 (ATPase Na+/K+ transporting subunit alpha 1): inhibitor; biochemical pActivity 8.1
- ATP1A2 (ATPase Na+/K+ transporting subunit alpha 2): biochemical pActivity 7.54
- ATP1A3 (ATPase Na+/K+ transporting subunit alpha 3): inhibitor; biochemical pActivity 8.1; drug target
- ATP1A4 (ATPase Na+/K+ transporting subunit alpha 4): inhibitor; biochemical pActivity 8.1; drug target
- ATP1B1 (ATPase Na+/K+ transporting subunit beta 1): inhibitor; biochemical pActivity 8.1; drug target
- ATP1B2 (ATPase Na+/K+ transporting subunit beta 2): inhibitor; biochemical pActivity 8.1; drug target
- ATP1B3 (ATPase Na+/K+ transporting subunit beta 3): biochemical pActivity 7.54
- FXYD2 (FXYD domain containing ion transport regulator 2): inhibitor; biochemical pActivity 8.1; drug target
- LMNA (lamin A/C): biochemical pActivity 6.05
- MAPT (microtubule associated protein tau): biochemical pActivity 5.0
- REP: biochemical pActivity 6.64
- RORC (RAR related orphan receptor C): biochemical pActivity 5.8
- SLCO4C1 (solute carrier organic anion transporter family member 4C1): cellular pActivity 6.92
- STAT3 (signal transducer and activator of transcription 3): cellular pActivity 6.16
- TP53 (tumor protein p53): biochemical pActivity 7.5
